# ESCRT I complex (GO:0000813)

Organism: Mus musculus
Source: miEAA, GO Annotations indirect mature

microRNAs (24):
mmu-miR-466k mmu-miR-26a-5p mmu-miR-466a-5p mmu-miR-124-3p mmu-miR-466d-5p mmu-miR-297c-5p mmu-miR-297a-5p mmu-miR-1198-5p mmu-miR-149-5p mmu-miR-466i-5p mmu-miR-9-5p mmu-miR-544-5p mmu-miR-1195 mmu-miR-15a-5p mmu-miR-3089-5p mmu-miR-223-3p mmu-miR-3108-5p mmu-miR-466e-5p mmu-miR-466p-5p mmu-miR-466l-5p mmu-miR-3971 mmu-miR-297b-5p mmu-miR-511-3p mmu-miR-1187
